Gene list: ATM
Species: Homo sapiens
Database: Harmonizome dataset KEA Substrates of Kinases
Description: ATM serine/threonine kinase. The protein encoded by this gene belongs to the PI3/PI4-kinase family. This protein is an important cell cycle checkpoint kinase that phosphorylates; thus, it functions as a regulator of a wide variety of downstream proteins, including tumor suppressor proteins p53 and BRCA1, checkpoint kinase CHK2, checkpoint proteins RAD17 and RAD9, and DNA repair protein NBS1. This protein and the closely related kinase ATR are thought to be master controllers of cell cycle checkpoint signaling pathways that are required for cell response to DNA damage and for genome stability. Mutations in this gene are associated with ataxia telangiectasia, an autosomal recessive disorder. [provided by RefSeq, Aug 2010] (NCBI Entrez Gene Database, 472)
Link: http://www.ncbi.nlm.nih.gov/gene/472
Set type: kinase
Association: substrate-kinase associations from low-throughput or high-throughput phosphoproteomics data
Measurement: association by data aggregation

Genes (168):
AATF, ABL1, ABLIM1, ACIN1, ADRB2, AFDN, AKT1, ANAPC5, APLF, ATF2, ATM, ATMIN, AVEN, BAG6, BLM, BRCA1, BSN, BUB1, C1QBP, CACNB2, CANX, CCAR2, CCDC6, CDC25A, CDS1,
CFTR, CHD4, CHEK1, CHEK2, CLASP1, CLASRP, COP1, CREB1, CTNNB1, DBF4, DCLRE1C, DCX, DYRK2, E2F1, EIF4EBP1, ELOA, EP300, EPB41L3, EPN2, ERBIN, EWSR1, EYA3, F5, FANCD2, FANCI,
FBXO31, FUS, GABRB2, GAP43, H2AX, HIF1A, HMGA1, HSP90AA1, HUWE1, IKBKB, IKBKG, ITGB2, JUN, KDM3A, KHSRP, KLF1, LASP1, LAT, LIG4, LIPE, LMNA, MAD1L1, MAGED2, MARCKSL1, MATR3,
MAZ, MCM3, MDC1, MDM2, MDM4, MED1, MEN1, MRE11, NABP2, NASP, NBN, NFAT5, NFE2L2, NFKB2, NHEJ1, NR3C1, NSD2, NUPR1, NUSAP1, PAPOLB, PBRM1, PLEC, POP1, PPL, PPP1CB,
PPP1R2, PPP6R3, PRKD1, PRKDC, PRP4K, PSEN2, PTEN, RAD17, RAD18, RAD50, RAD9A, RASSF1, RBBP8, RFWD3, RIF1, RIMS1, RNF20, RNF40, RPA2, RPS6, RRM2B, RYR2, SFSWAP, SIAH1, SIT1,
SLC4A1, SLX4, SMAD1, SMARCC2, SMC1A, SMC3, SNAPIN, SP1, SPTBN1, SRF, SRRM2, SSTR3, STK11, STXBP1, SYN1, TAOK1, TAOK3, TDP1, TERF1, THRAP3, TOPBP1, TP53, TP53BP1, TP63, TPR,
TRIM28, TTC5, UBR5, UBXN7, UIMC1, USP10, USP15, USP28, USP34, VCP, VIM, VPS72, WDHD1, WRN, XPA, ZBTB2, ZNF148, ZNF420
